# lateral meningocele syndrome

Organism: Homo sapiens
Source: GenCC gene-disease validity submissions

Genes (1):
- NOTCH3 (notch receptor 3): strong (autosomal dominant, Labcorp Genetics (formerly Invitae)) PMID:25394726 PMID:26754023; supportive (autosomal dominant, Orphanet) PMID:25394726

Identifier: MONDO:0007537
